Organism: Homo sapiens
Source: Enrichr library UK Biobank GWAS v1
Set type: genes mapped to variants associated with a trait
Resource: https://www.ukbiobank.ac.uk/tag/gwas/

Genes (16):
- SBNO1 (strawberry notch homolog 1)
- SATB1 (SATB homeobox 1)
- LRRN2 (leucine rich repeat neuronal 2)
- LINGO1 (leucine rich repeat and Ig domain containing 1)
- SH2D4B (SH2 domain containing 4B)
- LRP1B (LDL receptor related protein 1B)
- SYT1 (synaptotagmin 1)
- NEGR1 (neuronal growth regulator 1)
- MPHOSPH9 (M-phase phosphoprotein 9)
- ZSWIM6 (zinc finger SWIM-type containing 6)
- PIK3C3 (phosphatidylinositol 3-kinase catalytic subunit type 3)
- GLCCI1 (glucocorticoid induced 1)
- ID4 (inhibitor of DNA binding 4)
- BAG6 (BAG cochaperone 6)
- AKAP6 (A-kinase anchoring protein 6)
- LDB2 (LIM domain binding 2)

Gene set: Other professional qualifications 6138 6
